Organism: Homo sapiens
Source: Harmonizome dataset GO Biological Process Annotations 2023
Set type: biological process
Association: gene-biological process associations from curated gene annotations
Measurement: association by literature curation

Genes (23):
AKT1, CLEC16A, FEZ1, FEZ2, LRRK2, LZTS1, MTM1, MTOR, NRBP2, NUPR1, PHF23, PIK3CA, PINK1, QSOX1, RUBCN, SCFD1, SEC22B, SMCR8, TMEM39A, TSC1, TSC2, UBQLN4, USP36

Set: negative regulation of macroautophagy
Any process that stops, prevents, or reduces the frequency, rate or extent of macroautophagy. (Gene Ontology, GO_0016242)
Link: http://amigo.geneontology.org/amigo/term/GO_0016242
